# PMC2652645 F1a

Organism: Homo sapiens
Source: Enrichr library PFOCR Pathways 2023
Set type: genes read from a pathway figure of a published paper
Resource: https://pfocr.wikipathways.org/

Genes (9):
TLR4 MAL RP1 IRAK1 IRAK4 TRAF6 TNF MYD88 CD14

Study: PMC2652645
